Disease: Prominent antihelix
Species: Homo sapiens
Database: DisGeNET, all sources
UMLS: C1845272
Class: Finding

Score 0.1 to 0.3 (6):
EVC, GLI2, SLC16A2, RBM10, AP4E1, EVC2
